# histone H3-K14 acetyltransferase complex

Organism: Bos taurus
Source: Gene Ontology annotations
Aspect: cellular component
Evidence codes: IEA electronic annotation

A protein complex that can catalyze the acetylation of lysine at position 14 in histone H3.

Genes annotated directly (1):
- KAT7 (lysine acetyltransferase 7): part of, IEA

Identifier: GO:0036409
Synonyms: H3-K14 histone acetyltransferase complex; histone acetyltransferase complex (H3-K14 specific); histone H3 Lys 14 (H3K14) acetyltransferase complex; histone H3K14 acetyltransferase complex
Parent terms: is a H3 histone acetyltransferase complex; is a nuclear protein-containing complex
